normal histone exchange at tRNA genes
Schizosaccharomyces pombe, PomBase single-locus phenotype annotations

A cellular process phenotype observed in the vegetative growth phase of the life cycle in which histone exchange occurs to a normal (i.e. indistinguishable from wild type) extent at tRNA genes. Histone exchange is replacement, within chromatin, of resident histones or histone subunits with alternative, sometimes variant, histones or subunits.

Identifier: FYPO:0007003
Synonyms: normal histone exchange at transfer RNA genes; normal histone exchange at tRNA genes during vegetative growth
Parent terms: is a normal dynamic protein localization pattern

Genes whose perturbation gives this phenotype (1):
- leo1 (RNA polymerase II-associated Paf1 complex protein Leo1): leo1delta (deletion, Other) PMID:26518661
